TG(18:1(11Z)/24:1(15Z)/22:5(7Z,10Z,13Z,16Z,19Z))
Homo sapiens, Harmonizome dataset HMDB Metabolites of Enzymes

Link: http://www.hmdb.ca/metabolites/HMDB49384
Set type: metabolite
Association: protein-metabolite associations by manual literature curation
Measurement: association by literature curation

Genes (34):
APOA1, APOA4, APOA5, APOB, APOC3, APOE, CD36, CEL, CES1, CETP, CPT1A, CPT1B, CPT2, DGAT1, DGAT2, LIPA, LIPC, LIPE, LIPF, LIPG, LPL, MGLL, MOGAT1, MOGAT2, MOGAT3,
MTTP, P4HB, PLB1, PNLIP, PNLIPRP1, PNLIPRP2, PNPLA3, PNPLA4, SLC27A1
